Organism: Drosophila melanogaster
Source: Gene Ontology annotations
Aspect: molecular function
Evidence codes: IDA direct assay; ISS sequence or structural similarity

Genes annotated directly (2):
- Sfmbt (Scm-related gene containing four mbt domains): enables, IDA PMID:16618800
- Zmynd8 (Zinc finger MYND-type containing 8): enables, ISS

GO term: histone H3K4me1 reader activity
A histone reader that recognizes a histone H3 monomethylated at lysine 4.
Identifier: GO:0140109
Parent terms: is a histone H3 reader activity
